Gene list: Congenitally uncorrected transposition of the great arteries ORPHA:860
Species: Homo sapiens
Database: Enrichr library Orphanet Augmented 2021
Set type: genes associated with a disease
Resource: http://www.orphadata.org/

Genes (102):
- ADGRL1 (adhesion G protein-coupled receptor L1)
- AFF4 (ALF transcription elongation factor 4)
- AKAP11 (A-kinase anchoring protein 11)
- ALMS1 (ALMS1 centrosome and basal body associated protein)
- ANKRD17 (ankyrin repeat domain 17)
- APC (APC regulator of Wnt signaling pathway)
- APC2 (APC regulator of Wnt signaling pathway 2)
- ARHGAP35 (Rho GTPase activating protein 35)
- ASH1L (ASH1 like histone lysine methyltransferase)
- ASPNAT (aspartate N-acetyltransferase)
- ATP2A2 (ATPase sarcoplasmic/endoplasmic reticulum Ca2+ transporting 2)
- BAHCC1 (BAH domain and coiled-coil containing 1)
- BLTP1 (bridge-like lipid transfer protein family member 1)
- BPTF (bromodomain PHD finger transcription factor)
- BRSK1 (BR serine/threonine kinase 1)
- BRSK2 (BR serine/threonine kinase 2)
- BSN (bassoon presynaptic cytomatrix protein)
- CAMSAP1 (calmodulin regulated spectrin associated protein 1)
- CASKIN1 (CASK interacting protein 1)
- CASTOR2 (cytosolic arginine sensor for mTORC1 subunit 2)
- CELSR2 (cadherin EGF LAG seven-pass G-type receptor 2)
- CEP170 (centrosomal protein 170)
- CERS1 (ceramide synthase 1)
- CHD5 (chromodomain helicase DNA binding protein 5)
- CHD6 (chromodomain helicase DNA binding protein 6)
- CHD8 (chromodomain helicase DNA binding protein 8)
- CLASP1 (cytoplasmic linker associated protein 1)
- CLASP2 (cytoplasmic linker associated protein 2)
- CREBBP (CREB binding lysine acetyltransferase)
- DIP2B (DIP2 acetate--CoA ligase B (putative))
- DYNC1H1 (dynein cytoplasmic 1 heavy chain 1)
- EIF4G3 (eukaryotic translation initiation factor 4 gamma 3)
- EP400 (E1A binding protein p400)
- ERC1 (ELKS/RAB6-interacting/CAST family member 1)
- FAM168A (family with sequence similarity 168 member A)
- GDF1 (growth differentiation factor 1)
- GTF2I (general transcription factor IIi)
- HECTD4 (HECT domain E3 ubiquitin protein ligase 4)
- HERC2 (HECT and RLD domain containing E3 ubiquitin protein ligase 2)
- HIP1 (huntingtin interacting protein 1)
- HUWE1 (HECT, UBA and WWE domain containing E3 ubiquitin protein ligase 1)
- IGF1R (insulin like growth factor 1 receptor)
- JPH3 (junctophilin 3)
- KCNC1 (potassium voltage-gated channel subfamily C member 1)
- KDM3B (lysine demethylase 3B)
- KIDINS220 (kinase D interacting substrate 220)
- KIF1B (kinesin family member 1B)
- KLC1 (kinesin light chain 1)
- KMT2A (lysine methyltransferase 2A)
- LMTK2 (lemur tail kinase 2)
- LRRC4B (leucine rich repeat containing 4B)
- MAPT (microtubule associated protein tau)
- MED13 (mediator complex subunit 13)
- MED13L (mediator complex subunit 13L)
- MEGF8 (multiple EGF like domains 8)
- MIB1 (MIB E3 ubiquitin protein ligase 1)
- MTCL2 (microtubule crosslinking factor 2)
- MTSS2 (MTSS I-BAR domain containing 2)
- NF1 (neurofibromin 1)
- NR2C2 (nuclear receptor subfamily 2 group C member 2)
- PALM (paralemmin)
- PCDHGC4 (protocadherin gamma subfamily C, 4)
- PHF2 (PHD finger protein 2)
- PHLPP1 (PH domain and leucine rich repeat protein phosphatase 1)
- PIP4K2B (phosphatidylinositol-5-phosphate 4-kinase type 2 beta)
- PKD1 (polycystin 1, transient receptor potential channel interacting)
- POGZ (pogo transposable element derived with ZNF domain)
- PRRC2B (proline rich coiled-coil 2B)
- PSD2 (pleckstrin and Sec7 domain containing 2)
- PTPRS (protein tyrosine phosphatase receptor type S)
- QSER1 (glutamine and serine rich 1)
- RABGAP1 (RAB GTPase activating protein 1)
- RBSN (rabenosyn, RAB effector)
- RIMS4 (regulating synaptic membrane exocytosis 4)
- SCAF8 (SR-related CTD associated factor 8)
- SETD5 (SET domain containing 5)
- SHANK1 (SH3 and multiple ankyrin repeat domains 1)
- SMARCC2 (SWI/SNF related BAF chromatin remodeling complex subunit C2)
- SOCS7 (suppressor of cytokine signaling 7)
- SPAG9 (sperm associated antigen 9)
- SRGAP2 (SLIT-ROBO Rho GTPase activating protein 2)
- TANC2 (tetratricopeptide repeat, ankyrin repeat and coiled-coil containing 2)
- TAOK1 (TAO kinase 1)
- TNKS (tankyrase)
- TNRC6A (trinucleotide repeat containing adaptor 6A)
- TP53BP1 (tumor protein p53 binding protein 1)
- TRRAP (transformation/transcription domain associated protein)
- TTBK2 (tau tubulin kinase 2)
- TTC3 (tetratricopeptide repeat domain 3)
- UBN2 (ubinuclein 2)
- UBR3 (ubiquitin protein ligase E3 component n-recognin 3)
- UBR4 (ubiquitin protein ligase E3 component n-recognin 4)
- UBR5 (ubiquitin protein ligase E3 component n-recognin 5)
- USP22 (ubiquitin specific peptidase 22)
- USP32 (ubiquitin specific peptidase 32)
- USP34 (ubiquitin specific peptidase 34)
- WDFY3 (WD repeat and FYVE domain containing 3)
- WNK1 (WNK lysine deficient protein kinase 1)
- YLPM1 (YLP motif containing 1)
- ZCCHC14 (zinc finger CCHC-type containing 14)
- ZMYM4 (zinc finger MYM-type containing 4)
- ZNF609 (zinc finger protein 609)
